Set: mmu-miR-574-5p
Species: Mus musculus
Database: Enrichr library miRTarBase 2017
Set type: experimentally supported targets of a microRNA
Resource: http://mirtarbase.mbc.nctu.edu.tw/

Genes (28):
Asb7, Ppp1cb, Gria3, Cpne1, Piezo2, C8ORF34, Sox1, S1pr3, Cdh12, Tbc1d5, Zdhhc3, Tyw3, Dhdh, Tmem254, Ctsb, Ubac1, Fndc1, Maoa, Iffo2, Stxbp4, Zfp74, Cpm, Rnasel, Mrap2, Slc25a5,
Ifi44, Mylk4, Trim65
